Organism: Drosophila melanogaster
Source: FlyBase gene groups

Phosphatidylinositol 4 kinases (PI-4K) (4):
fwd Pi4KIIalpha Pi4KIIIalpha PIP4K

Phosphatidylinositol 3 kinases (PI-3K) (3):
- Pi3K68D (Phosphatidylinositol 3-kinase 68D)
- Pi3K59F (Phosphatidylinositol 3-kinase 59F)
- Pi3K92E (Phosphatidylinositol 3-kinase 92E)

Phosphatidylinositol 5 kinases (PI-5K) (3):
fab1, PIP5K59B, sktl

Gene group: Phosphatidylinositol kinases (PI-K)
Identifier: FBgg0000633
Parent terms: subgroup of Lipid kinases (LK)
Child terms with annotated genes: Phosphatidylinositol 4 kinases (PI-4K) (4); Phosphatidylinositol 3 kinases (PI-3K) (3); Phosphatidylinositol 5 kinases (PI-5K) (3)
